Curated Gene Ontology annotations of one organism
Evidence codes: ISS sequence or structural similarity

cytoplasm (cellular component, GO:0005737)
- HSP90 (Histidine kinase/HSP90-like ATPase domain-containing protein): located in, ISS (part of liver)
- HSP70 (Heat shock cognate 71 kDa protein): located in, ISS (part of liver)

cytoskeleton (cellular component, GO:0005856)
- A8CZW6 (Beta-actin): located in, ISS

dense body (cellular component, GO:0097433)
- A8CZW6: located in, ISS

focal adhesion (cellular component, GO:0005925)
- A8CZW6: located in, ISS

nucleus (cellular component, GO:0005634)
- HSP90: located in, ISS (part of liver)
- HSP70: located in, ISS (part of liver)

plasma membrane (cellular component, GO:0005886)
- A8CZW6: located in, ISS

response to estrogen (biological process, GO:0043627)
- HSP90: involved in, ISS (occurs in liver)

Organism: Tanichthys albonubes
